Gene list: synovial sarcoma
Species: Homo sapiens
Database: Harmonizome dataset DISEASES Text-mining Gene-Disease Association Evidence Scores
Description: A synovium cancer which develops in the synovial membrane of the joints. (Human Disease Ontology, DOID_5485)
Set type: disease
Association: gene-disease associations from automated text-mining of biomedical literature
Measurement: association by text-mining

Genes (225):
SS18, SSX1, SSX2B, TLE1, SSX4B, SSX4, SS18L1, SSX5, CD34, FLI1, EWSR1, SSX3, SS18L2, SSX2, CD99, SSX2IP, KRT7, FZD10, MYOG, CALB2, SMARCB1, TBC1D25, ZNF41, ZNF81, NCAM1,
RBM14, PAX3, ELF3, BCL2, SMARCA2, CDH1, PAX7, RSPH6A, SYP, SOX10, MET, ATF2, RAB3IP, WT1, IGF1R, ANO1, MLLT10, FUS, KCNK12, KCNH3, CDCA2, CDK16, DOK5, TFE3, TLE2,
ZNF222, TP53, HMGA2, RSPH4A, NAB2, MYOD1, TSN, PRRC2A, ENO2, SCRN1, CTAG1A, MCRIP2, ATF1, CTAG1B, KIF18A, B3GAT1, KCTD12, CLEC18C, BAX, SYT4, OLFM1, REPS2, CLEC18A, SMARCA4, CCND1,
BAGE2, BMI1, KRT13, MDM2, PDGFRA, NCOA6, SYCP1, MYL1, OAT, OSCAR, RAB40AL, DNM3, IGF2, SALL2, ETV1, YEATS4, ANKRD2, HBA1, PRAME, KCNIP4, MIB1, CLDN10, PTGER4, USP6, PIAS4,
HBA2, ERBB2, FBXO17, CREB3L1, DAXX, SMARCA5, EGR1, HDAC9, GAB1, RASSF1, CNTNAP1, FOXL1, BAP1, CALD1, EGFR, CREB3L2, MB, BANF1, FXYD5, KIT, ETS2, PCNA, F8, CLDN7, LHX4,
ETV4, KITLG, KIF14, BIRC5, MIRLET7E, KRT5, UBA1, SCYL1, ANGPTL2, ESR1, DVL3, MED1, LACTB, GFAP, NCOA3, SH3GL1, H3-7, H3-3B, H3-3A, AKT1, ALK, SOX5, ABCB1, COL1A1, STAT6,
MTOR, SOX2, KRT8, PROM1, PTEN, CD248, MUC4, PTPRC, MKI67, BTNL2, CTNNB1, CDKN1A, ARID1B, CDK4, HMBS, SATB2, HGF, TPRG1L, ABCC1, NF1, RAB3A, BCL2A1, PDGFB, CDKN2A, MIR183,
NES, SMUG1, MYCN, PGR, PAX8, KRT3, FOXD3, NR4A3, CYS1, NR0B1, MIR214, HLA-A, MAGEA4, PDPN, NUTM1, NYX, PIK3CA, PCSK1, CDAN1, CLDN1, APPL1, SUV39H1, FUT4, DVL1, MYEF2,
IGFBP2, CALR, CDH2, ISL1, PAEP, MCF2, MAG, PGLS, CLDN5, GAP43, CLDN4, AQP1, EZR, PROS1, KRT18, MBP, OCLN, CDX2, TJP1, RUNX2, NKX2-1, KRT19, TNC, KDR, BACE1
